Organism: Homo sapiens
Source: Enrichr library Rare Diseases AutoRIF Gene Lists
Set type: genes associated with a disease
Resource: https://amp.pharm.mssm.edu/geneshot/

Genes (21):
- CA1 (carbonic anhydrase 1)
- CA3 (carbonic anhydrase 3)
- CCK (cholecystokinin)
- CD46 (CD46 molecule)
- COIL (coilin)
- DSE (dermatan sulfate epimerase)
- G6PD (glucose-6-phosphate dehydrogenase)
- GPHN (gephyrin)
- KCNQ2 (potassium voltage-gated channel subfamily Q member 2)
- KCNT1 (potassium sodium-activated channel subfamily T member 1)
- MOCS1 (molybdenum cofactor synthesis 1)
- MOCS2 (molybdenum cofactor synthesis 2)
- MOCS3 (molybdenum cofactor synthesis 3)
- MTHFR (methylenetetrahydrofolate reductase)
- NTS (neurotensin)
- PGC (progastricsin)
- POLE (DNA polymerase epsilon, catalytic subunit)
- STXBP1 (syntaxin binding protein 1)
- SUOX (sulfite oxidase)
- TRO (trophinin)
- VIT (vitrin)

Set: Sulfite oxidase deficiency
